congenital muscular dystrophy-dystroglycanopathy type A8
Xenopus tropicalis, Alliance of Genome Resources disease annotations

A congenital muscular dystrophy-dystroglycanopathy type A that has material basis in homozygous or compound heterozygous mutation in POMGNT2 on 3p22.1.

Identifier: DOID:0111231
Synonyms: Congenital muscular dystrophy-dystroglycanopathy with brain and eye anomalies, type A8; MDDGA8; Muscular Dystrophy-Dystroglycanopathy (congenital with brain and eye anomalies), Type A, 8; WALKER-WARBURG SYNDROME, GTDC2-RELATED; Walker-Warburg syndrome or muscle-eye-brain disease GTDC2-related
Parent terms: is a congenital muscular dystrophy-dystroglycanopathy type A
Evidence codes: IEA electronic annotation

Associated genes (1):
- pomgnt2 (protein O-linked mannose N-acetylglucosaminyltransferase 2 (beta 1,4-)): implicated via orthology, IEA based on POMGNT2 (Hsa)
